ACCMESO1 PLEURA
Homo sapiens, Enrichr library Cancer Cell Line Encyclopedia

Set type: genes highly expressed in a cancer cell line relative to other lines
Resource: https://portals.broadinstitute.org/ccle/home

Genes (130):
ZNF501, ATG12, CDK20, MC4R, GALNT13, LOC100506684, MIR503HG, BMP5, ZNF479, COX7B2, NR5A2, NFYB, MOSPD1, LOC100507054, CEP57L1, CISD1, ATP6V1G3, ZNF208, ZNF560, LOC100506914, MRPL18, LOC100507433, ZNF891, LOC100506983, ZFP57,
TMEM14B, TXNRD2, LOC100505942, CCN5, ZNF781, AKAP14, BARX1, TRIML2, ZNF568, LOC152742, HTR1D, ZNF582, VTA1, LOC386758, AKR1E2, ZNF540, ZNF677, AQP11, ZNF442, PHF7, ITGB3BP, IHO1, PPP2R2C, LOC100292680, ZNF876P,
ZFP42, VPS29, STGC3, PFDN4, SEMA3E, ART4, DAW1, POLR2K, LOC400680, PRELID1, MARCHF3, MEGF10, XK, SLC18A3, KGD4, ANKRD37, ZBED11, KLHDC8B, FBXL13, TEX29, PSORS1C1, SHOC1, FKSG29, HSF2BP, AKIP1,
CENPQ, LOC100506713, MAGI2-AS3, LOC201651, LOC100507466, TNFSF9, BBS5, ZNF502, SUN3, KATNBL1, LRRIQ3, ITLN1, LOC100506327, MRPS18C, STAM2, LOC401588, MED31, DUSP19, CHM, LOC344595, ANO4, LOC100506288, PCDHGB5, LOC151760, KRABD1,
LOC730098, LOC643650, MGC16075, FGF1, ZNF404, BST1, KLHL4, RNF14, GIN1, UTS2, TAF9, NXPH2, HTRA3, BNIP1, ZNF283, ATG10, XRCC4, MED7, NUDT2, RSAD2, KCMF1, LOC100505562, MEIOB, NUDCD2, LOC100507162,
ZNF583, NECAB1, LOC643201, ZNF829, ZNF300P1
